Organism: Homo sapiens
Source: Harmonizome dataset GeneRIF Biological Term Annotations
Set type: biological term
Association: gene-biological term associations from literature-supported statements describing functions of genes
Measurement: association by literature curation

Genes (2137):
AATF, ABCA1, ABCA2, ABCB1, ABCB7, ABCC2, ABCC4, ABCC8, ABCC9, ABCD1, ABCG1, ABCG2, ABI1, ABL1, ACACB, ACADVL, ACD, ACE, ACE2, ACHE, ACKR3, ACO2, ACOX2, ACRBP, ACSL5,
ACTA2, ACTB, ACTN4, ACTR1B, ACVR1, ACVR1B, ADAM10, ADAM15, ADAM17, ADAM23, ADAMTS8, ADARB1, ADCY8, ADCYAP1, ADIPOQ, ADM, ADORA2A, ADRB1, ADRB2, AFF1, AGER, AGFG1, AGO2, AGR2, AGT,
AGTR1, AHCYL2, AHI1, AHR, AIFM1, AIM2, AIMP1, AIMP2, AIRE, AKR1B10, AKT1, AKT2, ALDH1A1, ALDH1L1, ALDH2, ALK, ALOX15, ALOX15B, ALX4, AMHR2, ANAPC7, ANGPTL4, ANKRD11, ANO1, ANPEP,
ANXA1, ANXA10, ANXA2, AOC3, AP2M1, APBB1, APC, APEX1, APIP, APOA1, APOA5, APOBEC3G, APOC3, APOE, APOH, APP, AQP1, AQP2, AQP3, AQP4, AQP5, AQP7, AR, ARAP1, ARG2,
ARHGDIA, ARID3A, ARL6IP1, ARNT, ARR3, ARRB1, ARRB2, ASAH1, ASB2, ASCL1, ASNS, ATF2, ATF3, ATF5, ATG2B, ATG5, ATM, ATOH1, ATP1A1, ATP2A1, ATP2A2, ATP2B1, ATP4A, ATP4B, ATP5F1B,
ATP5PB, ATP8B1, ATR, ATXN7L3, AURKA, AURKB, AXIN2, AXL, AZGP1, B2M, B3GNT8, BACE1, BACH1, BACH2, BAD, BAK1, BARD1, BATF2, BAX, BBC3, BCCIP, BCHE, BCL10, BCL11A, BCL2,
BCL2A1, BCL2L1, BCL2L11, BCL2L12, BCL2L14, BCL2L2, BCL6, BCL9, BCR, BCS1L, BDKRB2, BDNF, BECN1, BID, BIN1, BIRC2, BIRC3, BIRC5, BLMH, BMF, BMI1, BMP2, BMP4, BMP5, BMP7,
BMPR1B, BMPR2, BMX, BRAF, BRCA1, BRCA2, BRD4, BRIP1, BRK1, BRMS1, BSG, BST2, BTC, BTG2, BTK, BTLA, BUB1B, C19orf33, C1GALT1, C1GALT1C1, C1QA, C2orf68, C3, CACNA1G, CADM1,
CALML3, CAMKK2, CAMP, CAPG, CAPN1, CAPN3, CAPN6, CARD11, CASP2, CASP3, CASP7, CASP8, CASP9, CASQ1, CASR, CAT, CAV1, CBL, CBLB, CBX5, CBX7, CC2D1A, CCDC50, CCDC6, CCDC80,
CCDC88A, CCK, CCL11, CCL17, CCL18, CCL2, CCL20, CCL21, CCL4, CCL5, CCL7, CCL8, CCN1, CCN2, CCN4, CCN5, CCN6, CCNA2, CCNB1, CCND1, CCND2, CCND3, CCNE1, CCNE2, CCNT1,
CCR1, CCR2, CCR3, CCR5, CCR6, CCR7, CCR9, CD14, CD151, CD1C, CD1D, CD200, CD209, CD24, CD244, CD247, CD27, CD276, CD28, CD2AP, CD300A, CD33, CD34, CD36, CD4,
CD40, CD40LG, CD44, CD46, CD47, CD5, CD55, CD59, CD63, CD7, CD74, CD79A, CD80, CD81, CD82, CD86, CD9, CD96, CD99, CDC25A, CDC25B, CDC25C, CDC27, CDC34, CDC42,
CDC50B, CDC6, CDC7, CDC73, CDH1, CDH13, CDH18, CDH2, CDH22, CDH5, CDHR5, CDK1, CDK2, CDK2AP1, CDK4, CDK5R1, CDK5RAP3, CDK6, CDKN1A, CDKN1B, CDKN1C, CDKN2A, CDKN2C, CDKN2D, CDX1,
CDX2, CEACAM1, CEBPA, CEBPB, CEBPD, CEBPE, CEP63, CERS2, CERS5, CFH, CFL1, CFLAR, CFTR, CGB5, CHD5, CHEK1, CHEK2, CHFR, CHI3L1, CHKA, CHRM1, CHRM2, CHRNA7, CHUK, CIC,
CIITA, CIP2A, CITED2, CKB, CKLF, CKM, CKS1B, CKS2, CLDN1, CLDN18, CLDN2, CLDN23, CLDN4, CLDN5, CLDN7, CLEC4C, CLSPN, CLU, CMTM8, CNBP, CNGB3, CNR1, CNTN1, CNTROB, COL1A1,
COL1A2, COL2A1, COL4A1, COL4A6, COL7A1, COL9A1, COPE, CORO1A, COX6C, CPB2, CPE, CPEB1, CREBBP, CREM, CRHBP, CRHR2, CRISP2, CRP, CRTC1, CRTC2, CRYAB, CSF1R, CSF2, CSF2RA, CSF3,
CSMD1, CSNK1E, CSNK2A1, CST6, CTAG1B, CTCFL, CTDSPL, CTLA4, CTNNA1, CTNNAL1, CTNNB1, CTNND1, CTNND2, CTSB, CTSD, CTSG, CTSS, CUL4A, CX3CR1, CXCL1, CXCL10, CXCL12, CXCL14, CXCL16, CXCL5,
CXCL6, CXCL8, CXCR1, CXCR2, CXCR3, CXCR4, CXXC4, CYBB, CYLD, CYP19A1, CYP1A1, CYP1B1, CYP27A1, CYP27B1, CYP2B6, CYP2E1, CYP2J2, CYP2S1, CYP3A4, CYP7A1, DAB2, DAB2IP, DACT1, DAPK1, DAPK2,
DAXX, DAZAP2, DBI, DBN1, DCBLD2, DCLK1, DCN, DDIT3, DDIT4, DDX3X, DDX6, DEAF1, DEFB103B, DEFB4A, DEPTOR, DES, DGAT1, DHCR24, DHFR, DHX29, DIABLO, DIAPH1, DIAPH3, DICER1, DIDO1,
DIP2A, DIRAS1, DIRAS3, DKK1, DKK2, DKK3, DKK4, DLC1, DLEC1, DLG1, DLGAP5, DLL1, DMBT1, DMTF1, DNAJB6, DNAJC3, DNASE1, DND1, DNMT1, DNMT3A, DNMT3B, DOT1L, DPH3, DPP4, DPT,
DPYD, DPYSL3, DRAM1, DRD2, DRD3, DRD4, DRG1, DROSHA, DSC3, DSG2, DTL, DUSP1, DUSP22, DUSP26, DUX4L1, DVL2, E2F1, E2F3, E2F4, E2F7, EAF2, EBAG9, ECE1, EDIL3, EDN1,
EDNRB, EEF1A1, EEF1A2, EEF1E1, EEF2K, EFEMP1, EFNA1, EFNA5, EFNB2, EGF, EGFL8, EGFR, EGLN1, EGR1, EGR2, EIF2A, EIF2AK2, EIF2AK3, EIF3G, EIF4E, EIF4EBP1, EIF4G2, EIF5A, ELANE, ELAPOR1,
ELAVL1, ELK1, ELN, ELOVL1, EMX2, EN2, ENG, ENO1, ENO2, ENOX2, ENPP2, ENTPD2, EP400, EPAS1, EPCAM, EPHA1, EPHA2, EPHA7, EPHB4, EPHX2, EPO, EPOR, EPS15, ERAP1, ERAP2,
ERAS, ERBB2, ERBB3, ERBB4, ERCC1, EREG, ERF, ERG, ERN1, ERVW-1, ESR1, ESR2, ETS1, ETV5, EZH2, EZR, F11R, F13A1, F2, F2R, F2RL1, F2RL2, F2RL3, F3, F5,
F7, F9, FABP3, FABP5, FADD, FAIM, FAS, FASLG, FASN, FAT1, FAU, FBLN1, FBP1, FBXL14, FBXL19, FBXO11, FBXO32, FBXO5, FBXW7, FCER2, FCGR2B, FCGRT, FCRL1, FCRL2, FCRL4,
FCRL5, FDPS, FECH, FEM1A, FES, FGF1, FGF10, FGF2, FGF23, FGF8, FGFR1, FGFR2, FGFR3, FGFRL1, FGL1, FGL2, FH, FHL1, FILIP1, FILIP1L, FKBP6, FKRP, FLG, FLI1, FLNA,
FLOT1, FLOT2, FLT1, FLT3, FOS, FOSB, FOXA2, FOXM1, FOXO1, FOXO3, FOXO4, FOXP3, FOXQ1, FPR1, FPR2, FRAT1, FRS3, FSCN1, FSHB, FSHR, FSTL1, FSTL3, FTL, FTMT, FTO,
FUT1, FUT2, FUT3, FUT5, FUT7, FUT9, FXYD5, FYN, FZD4, FZD6, G0S2, GAB1, GAB2, GABRA1, GABRG2, GADD45A, GAK, GAS1, GAS5, GAS6, GATA1, GATA2, GATA3, GBP2, GCGR,
GCK, GCNT1, GDF15, GEMIN2, GEMIN4, GET3, GFPT1, GGA3, GGNBP2, GH1, GHRL, GHSR, GIPC1, GIPR, GJA1, GJA5, GJB2, GLA, GLCE, GLI1, GLI2, GLP1R, GLRX, GLUD1, GNA11,
GNA15, GNAO1, GOLGA2, GP6, GPC3, GPI, GPR39, GPRASP1, GPRASP3, GPX1, GPX3, GPX4, GRHL1, GRK2, GRK5, GRK6, GSK3B, GSN, GSTA4, GSTM1, GSTP1, GSTT1, GUCY1A1, GUCY2C, GZMB,
H19, H2AZ1, HAMP, HAND2, HARS1, HAS2, HAVCR2, HCAR2, HCK, HDAC1, HDAC10, HDAC2, HDAC3, HDAC4, HDAC6, HDAC7, HDAC9, HDGF, HECTD2, HELZ, HEMGN, HEPACAM, HES1, HEXA, HEXB,
HEY2, HGF, HGS, HHIP, HIF1A, HIPK2, HIVEP1, HIVEP2, HJURP, HJV, HK2, HLA-A, HLA-B, HLA-C, HLA-DQA1, HLA-DRA, HLA-DRB1, HLA-G, HLTF, HLX, HMGA1, HMGA2, HMGB1, HMGB2, HMMR,
HMOX1, HNF1A, HNF4A, HNRNPA2B1, HNRNPC, HNRNPK, HOXA11, HOXA4, HOXA7, HOXA9, HOXB13, HOXB2, HOXB4, HOXB9, HOXD10, HPGD, HPSE, HRAS, HRG, HRH1, HRH4, HSD11B1, HSD11B2, HSD17B1, HSD17B2,
HSF1, HSP90AA1, HSP90B1, HSPA1A, HSPA1B, HSPA4, HSPA5, HSPA8, HSPA9, HSPB1, HSPB7, HSPD1, HTATIP2, HTR1A, HTR2A, HTRA1, HTRA2, HUS1, HVCN1, HYAL1, HYAL2, HYAL3, ICA1, ICAM1, ICAM3,
ID1, ID2, ID4, IDO1, IER3, IFI16, IFI6, IFN1@, IFNA1, IFNA2, IFNAR1, IFNB1, IFNG, IGF1, IGF1R, IGF2, IGF2R, IGFBP1, IGFBP2, IGFBP3, IGFBP5, IGFBP7, IHH, IKBKB, IKZF3,
IL10, IL10RB, IL11, IL12B, IL13, IL13RA1, IL15, IL17A, IL17RD, IL18, IL1A, IL1B, IL1R1, IL1R2, IL1RAP, IL1RN, IL2, IL21, IL24, IL25, IL27, IL2RA, IL32, IL37, IL4,
IL4I1, IL5RA, IL6, IL6R, IL6ST, IL7, IL7R, ILK, ING2, ING4, ING5, INHBB, INPP5D, INPP5J, INPPL1, INS, INSR, IQGAP1, IRAK1, IRAK4, IRF2, IRF4, IRF5, IRF6, IRF7,
IRF8, IRS1, IRX1, ISCU, ISG15, ITGA3, ITGA5, ITGA9, ITGAE, ITGAL, ITGAM, ITGAV, ITGB1, ITGB2, ITGB3, ITGB4, ITGB5, ITIH1, ITIH5, ITLN1, ITPR2, ITPR3, ITSN1, IYD, JAG1,
JAG2, JAK1, JAK2, JAK3, JARID2, JTB, JUN, JUNB, JUP, KAT2B, KAT5, KAT6A, KAT8, KCNA3, KCNA5, KCND3, KCNH1, KCNH2, KCNIP2, KCNIP3, KCNJ10, KCNJ11, KCNJ15, KCNJ4, KCNJ8,
KCNMB1, KCNN3, KCNN4, KDM3A, KDR, KHDRBS1, KIDINS220, KIF1B, KIF23, KIF3A, KISS1, KISS1R, KIT, KITLG, KL, KLB, KLF2, KLF4, KLF6, KLK10, KLK11, KLK3, KLK6, KLRC1, KLRF1,
KLRK1, KMT2A, KMT5A, KPNA1, KPNA4, KRAS, KRT14, KRT19, KRT5, KSR1, L1CAM, LAIR1, LAMA4, LAMB1, LAMP1, LAMP2, LARP7, LAT, LATS1, LATS2, LCMT1, LCN2, LCP2, LDHA, LEF1,
LEP, LEPR, LETM1, LGALS1, LGALS3, LGALS9, LGI1, LHCGR, LHX3, LIF, LIFR, LIG1, LIG3, LIMA1, LIN28A, LLGL1, LMNB1, LMTK2, LNPEP, LNX1, LONP1, LOX, LOXL2, LPAR1, LPAR2,
LPAR5, LRIG1, LRIG3, LRP1, LRP6, LRPPRC, LRRK1, LRRK2, LSM1, LTF, LYN, LYRM4, LZTS1, MACC1, MAD1L1, MAF, MAGEA1, MAGEA3, MAGEC2, MAGED1, MALAT1, MALT1, MAOA, MAOB, MAP2,
MAP2K1, MAP2K2, MAP2K7, MAP3K11, MAP3K5, MAP4, MAP4K4, MAP9, MAPK1, MAPK14, MAPK3, MAPK8, MAPK9, MAPRE2, MAPRE3, MAPT, MARCHF5, MARCHF8, MARCHF9, MARCKS, MAT2A, MAVS, MAX, MBNL1, MC3R,
MCAM, MCL1, MCM10, MCPH1, MDM2, MDM4, MED19, MED28, MEF2A, MEF2C, MEG3, MEIS1, MEP1A, MET, MFN2, MGAT3, MGMT, MICA, MICB, MIF, MIF4GD, MIR1-1, MIR100, MIR101-1, MIR106B,
MIR107, MIR10A, MIR10B, MIR122, MIR1228, MIR124-1, MIR1245A, MIR125A, MIR125B1, MIR125B2, MIR126, MIR1260B, MIR1271, MIR128-1, MIR129-2, MIR1290, MIR1303, MIR130A, MIR130B, MIR132, MIR133A1, MIR133B, MIR135A1, MIR137, MIR138-1,
MIR139, MIR142, MIR143, MIR144, MIR145, MIR146A, MIR148A, MIR149, MIR150, MIR152, MIR155, MIR15A, MIR15B, MIR16-1, MIR16-2, MIR17, MIR17HG, MIR181A1, MIR181A2, MIR181B1, MIR182, MIR183, MIR184, MIR191, MIR192,
MIR195, MIR196A1, MIR196A2, MIR199A1, MIR199A2, MIR199B, MIR19A, MIR200A, MIR200B, MIR200C, MIR203A, MIR204, MIR205, MIR206, MIR21, MIR210, MIR212, MIR214, MIR215, MIR217, MIR218-1, MIR219A1, MIR22, MIR221, MIR222,
MIR223, MIR224, MIR23B, MIR24-1, MIR25, MIR26A1, MIR26B, MIR27A, MIR27B, MIR296, MIR297, MIR29A, MIR29B1, MIR29C, MIR302A, MIR30A, MIR30B, MIR30C1, MIR30C2, MIR31, MIR320A, MIR326, MIR335, MIR338, MIR340,
MIR342, MIR34A, MIR34B, MIR34C, MIR370, MIR373, MIR375, MIR376A1, MIR376C, MIR381, MIR409, MIR424, MIR4276, MIR433, MIR448, MIR449A, MIR449B, MIR450B, MIR451A, MIR452, MIR485, MIR493, MIR494, MIR495, MIR497,
MIR498, MIR503, MIR512-1, MIR512-2, MIR517A, MIR517C, MIR548M, MIR569, MIR584, MIR632, MIR636, MIR661, MIR671, MIR675, MIR7-1, MIR874, MIR9-1, MIR9-3, MIR92A1, MIR93, MIRLET7A1, MIRLET7B, MIRLET7C, MIRLET7F1, MITF,
MLH1, MLLT3, MME, MMP1, MMP11, MMP13, MMP14, MMP15, MMP16, MMP17, MMP19, MMP2, MMP24, MMP26, MMP7, MMP8, MMP9, MN1, MNDA, MNT, MPO, MS4A1, MSH2, MSH3, MSH6,
MSI1, MSN, MST1, MSTN, MSX1, MSX2, MT-ND4, MTA2, MTA3, MTNR1A, MTNR1B, MTOR, MTSS1, MUC1, MUC12, MUC13, MUC15, MUC16, MUC17, MUC19, MUC2, MUC20, MUC3A, MUC4, MUC5AC,
MUC5B, MUC6, MUC7, MUC8, MUS81, MVK, MXD1, MXD4, MXI1, MYB, MYBBP1A, MYBL2, MYC, MYCN, MYCT1, MYD88, MYH10, MYL2, MYO6, MYOCD, MYOD1, MYOG, MYOM1, NACA, NAIP,
NANOG, NBR1, NCAM1, NCBP1, NCOA2, NCOA3, NCOR2, NCR1, NCR3, NCSTN, NDRG1, NDRG2, NDUFA13, NECTIN1, NECTIN2, NEDD4, NEDD4L, NEK11, NEK2, NELL1, NEU3, NEUROD2, NEWENTRY, NF1, NF2,
NFATC1, NFE2, NFE2L2, NFKB1, NFKBIA, NGF, NGFR, NHERF1, NIP7, NIPBL, NKRF, NKX2-1, NKX2-8, NKX3-1, NLK, NME1, NNMT, NOD1, NOD2, NODAL, NOL3, NOMO1, NOP53, NOS2, NOS3,
NOTCH1, NOTCH3, NOX1, NOX3, NOX4, NOX5, NPC1, NPC1L1, NPC2, NPHS1, NPM1, NPPA, NPPC, NPR1, NPRL2, NPTX2, NQO1, NR1H2, NR1H3, NR1H4, NR1I2, NR1I3, NR3C1, NR3C2, NR4A1,
NR4A2, NR5A1, NR5A2, NR6A1, NRAS, NRG1, NRIP1, NRP1, NRXN3, NTF3, NTHL1, NTN1, NTRK2, NUCLEOLIN, NUMB, NUS1, OBSL1, OCLN, OLA1, OLIG2, OLR1, OPCML, OPRD1, OPRK1, OPRM1,
ORAI1, OSBPL11, OSBPL8, OSGIN1, OSM, OTUD6B, OTX2, OVGP1, OXGR1, OXTR, P2RY12, PA2G4, PAEP, PAG1, PAK1, PAK2, PAMR1, PAN3, PANX1, PANX2, PANX3, PAPPA, PARP1, PAWR, PAX2,
PAX3, PAX5, PAX6, PBX1, PBX3, PCBP1, PCBP2, PCDH17, PCGF2, PCK1, PCLAF, PCNA, PDCD1, PDCD10, PDCD4, PDCD6, PDCD6IP, PDE4B, PDGFB, PDGFC, PDGFD, PDGFRA, PDGFRB, PDIA3, PDPK1,
PDS5A, PDX1, PDZK1IP1, PEBP1, PECAM1, PEG3, PEPD, PFKFB3, PFN1, PGF, PGP, PGR, PHB1, PHB2, PHF8, PHLDA1, PHPT1, PI4K2A, PIAS3, PIAS4, PIGB, PIGR, PIK3CA, PIK3CB, PIK3CG,
PIM1, PIN1, PINX1, PIP5K1A, PIR, PITX1, PITX2, PKIG, PLA2G4C, PLAAT4, PLAGL1, PLAU, PLAUR, PLCG1, PLCG2, PLD2, PLIN2, PLK1, PML, PMS2, PNKD, PNN, PNPT1, POLB, POLH,
POLK, POLR1A, POLR1H, POLR2K, POMC, POPDC1, POSTN, POT1, POU2F1, POU2F3, POU3F1, POU5F1, PPARA, PPARD, PPARG, PPARGC1A, PPIA, PPIB, PPL, PPM1D, PPM1G, PPP1R12A, PPP1R13B, PPP1R13L, PPP1R1C,
PPP1R7, PPP1R9B, PPP2CA, PPP2R5E, PPP3CA, PPP3CB, PPP6C, PRAME, PRDM1, PRDM12, PRDM5, PRDX4, PRF1, PRKAA1, PRKAA2, PRKAB1, PRKACA, PRKCA, PRKCD, PRKCE, PRKCH, PRKCZ, PRKD1, PRKD3, PRKG1,
PRKG2, PRKN, PRLR, PRMT6, PRNP, PROM1, PROS1, PRPF19, PRR5, PRSS50, PSEN1, PSMA7, PSMB10, PSMB8, PSMB9, PSMD10, PSMD14, PTAFR, PTBP1, PTEN, PTGER1, PTGER2, PTGER3, PTGER4, PTGES,
PTGES3, PTGS1, PTGS2, PTH1R, PTHLH, PTK2, PTK2B, PTK6, PTN, PTP4A1, PTP4A3, PTPA, PTPN1, PTPN11, PTPN14, PTPN2, PTPN6, PTPRC, PTPRD, PTPRG, PTPRO, PTRH2, PTTG1, PTTG2, PVR,
PXN, PYCARD, RAB1A, RAB37, RAB39B, RAB5A, RABEP1, RAC1, RAC3, RACK1, RAD23A, RAD51, RAD9A, RAF1, RALA, RALB, RALGAPA2, RAN, RANBP1, RAP1A, RAP1B, RAP1GAP, RAP2A, RAPGEF3, RARA,
RARB, RARRES1, RARRES2, RASAL2, RASL10A, RASSF1, RASSF5, RASSF6, RB1, RB1CC1, RBFOX3, RBM39, RBMS3, RBP1, RBP5, RCOR1, RDX, RECK, REG4, RELA, REPS2, RER1, REST, RET, RETN,
REV3L, RFX5, RGCC, RGS1, RGS13, RGS16, RGS2, RGS4, RGS5, RHOA, RHOB, RHOBTB2, RHOC, RIGI, RIPK1, RLN1, RNASET2, RND3, RNF11, RNF115, RNF126, RNF185, RNF20, RNF41, ROBO1,
ROBO2, ROCK1, ROCK2, RPL22, RPL41, RPL6, RPS6, RPS6KA3, RPS6KA6, RPS6KB1, RPSA, RPTOR, RREB1, RRM2B, RTN4, RUNX1, RUNX2, RUNX3, RXRA, RXRG, S100A1, S100A11, S100A4, S100A7, S100A8,
S100A9, S100B, S100P, S1PR1, S1PR2, S1PR3, SALL3, SALL4, SAMSN1, SAT1, SAV1, SCAI, SCAMP1, SCARA3, SCARB1, SCD, SCGB1D2, SCN10A, SCRIB, SDC1, SDC4, SDCBP, SELE, SELENBP1, SELENOW,
SELL, SEMA3A, SEMA5A, SERPINA5, SERPINB13, SERPINB5, SERPINE1, SERPINF1, SESN1, SET, SFN, SFRP1, SFRP5, SFTPC, SGK1, SGO1, SH2D1A, SH3GLB1, SH3KBP1, SH3RF1, SHBG, SHH, SIGLEC1, SIRPA, SIRT1,
SIRT2, SIRT3, SIRT5, SIRT7, SIVA1, SKIL, SKP2, SLAMF1, SLC13A2, SLC16A1, SLC18A1, SLC1A2, SLC22A1, SLC22A11, SLC22A4, SLC22A5, SLC22A6, SLC23A1, SLC25A5, SLC25A6, SLC29A1, SLC2A1, SLC2A2, SLC2A4, SLC30A10,
SLC31A1, SLC34A1, SLC39A1, SLC39A14, SLC39A3, SLC39A4, SLC40A1, SLC4A4, SLC5A1, SLC5A5, SLC67A1, SLC6A3, SLC6A4, SLC8A3, SLC9A1, SLCO1B1, SLCO2A1, SLCO2B1, SLIT2, SLK, SLN, SLPI, SMAD2, SMAD3, SMAD4,
SMAD7, SMC1A, SMC3, SMG1, SMO, SMOX, SMURF1, SMURF2, SMYD3, SNAI1, SNAI2, SNCA, SNCG, SNORD71, SNX1, SOCS1, SOCS2, SOCS3, SOCS5, SOCS6, SOD1, SOD2, SOD3, SOS1, SOST,
SOSTDC1, SOX10, SOX11, SOX17, SOX2, SOX4, SOX9, SP1, SP3, SP4, SPARC, SPATS2L, SPDEF, SPHK1, SPI1, SPINK7, SPINT2, SPN, SPP1, SPRED2, SPRY2, SQSTM1, SRC, SREBF1, SRF,
SRI, SRPX, SRSF3, SSH1, SSTR2, SSTR5, ST14, ST3GAL1, ST3GAL4, ST6GAL1, ST8SIA1, STAG3, STAMBP, STAMBPL1, STARD10, STAT1, STAT3, STAT5A, STAT6, STEAP4, STK11, STK33, STK39, STMN1, STUB1,
SULF1, SULT1E1, SUPV3L1, SUV39H1, SYK, SYMPK, SYNPO, TACR1, TAGLN, TAL1, TAOK2, TAP1, TAP2, TAPBP, TARDBP, TBK1, TBX1, TBX21, TBX4, TCF12, TCF21, TCF3, TCF7L2, TEN1, TERC,
TERF1, TERF2, TERT, TES, TET1, TET2, TFF1, TFPI, TFPI2, TFRC, TGFB1, TGFB2, TGFB3, TGFBI, TGFBR1, TGFBR2, TGFBR3, TGIF1, TGM2, THBD, THBS1, THRB, THY1, TIA1, TIAM1,
TICAM1, TIE1, TIMELESS, TIMP1, TIMP2, TIMP3, TINF2, TJP1, TLCD3A, TLR2, TLR3, TLR4, TLR5, TLR7, TLR8, TLR9, TMBIM6, TMEFF2, TMEM8B, TMPRSS2, TMPRSS6, TNF, TNFAIP3, TNFAIP6, TNFRSF10A,
TNFRSF10B, TNFRSF11A, TNFRSF11B, TNFRSF12A, TNFRSF14, TNFRSF1A, TNFRSF6B, TNFRSF8, TNFSF10, TNFSF11, TNFSF12, TNFSF13B, TNFSF14, TOB1, TOMM40, TOP2B, TP53, TP53INP1, TP63, TP73, TPM1, TPP1, TPST1, TRAF2, TRAF6,
TRAF7, TRAP1, TRARG1, TREM1, TRIB2, TRIM11, TRIM15, TRIM22, TRIM29, TRIM33, TRPC3, TRPV1, TSC1, TSC2, TSC22D3, TSG101, TSPAN1, TTBK1, TTR, TUBB, TUBB4B, TWIST1, TXN, TXN2, TXNIP,
TYK2, TYR, TYRP1, UACA, UBAP1, UBB, UBD, UBE2L6, UBTF, UCA1, UCHL1, UCP2, UCP3, UFM1, UGDH, UHRF1, UMPS, UNC5B, USF2, USP1, USP16, USP21, USP25, USP7, USP8,
USP9X, VAMP7, VASN, VASP, VCAM1, VCP, VDAC1, VDR, VEGFA, VEGFC, VHL, VIM, VIPR1, VLDLR, VMP1, VPS37A, VRK1, VRK2, VSNL1, VTRNA2-1, VWF, WARS1, WAS, WASF3, WASL,
WDR26, WEE1, WFDC1, WIF1, WNK2, WNT1, WNT3A, WNT4, WNT5A, WT1, WWOX, WWP1, XAF1, XBP1, XIAP, XRCC1, XRCC5, XRCC6, YAP1, YBX1, YWHAQ, YY1, ZAP70, ZBTB16, ZC3H15,
ZC3HAV1, ZEB1, ZEB2, ZFHX3, ZFP36, ZFPM1, ZG16B, ZMPSTE24, ZMYND10, ZNF132, ZNF217, ZNF23

Gene list: downregulation
